penicillin binding
Escherichia coli K-12, Gene Ontology annotations

Binding to penicillin, an antibiotic that contains the condensed beta-lactamthiazolidine ring system.

Identifier: GO:0008658
Parent terms: is a monocarboxylic acid binding; is a heterocyclic compound binding; is a sulfur compound binding
Aspect: molecular function
Evidence codes: IBA biological aspect of ancestor; IDA direct assay; IEA electronic annotation; IMP mutant phenotype

Genes annotated directly (11):
- ampH (peptidoglycan DD-carboxypeptidase/peptidoglycan DD-endopeptidase): enables, IDA PMID:9324260
- dacA (D-alanyl-D-alanine carboxypeptidase DacA): enables, IDA PMID:3888981; IDA PMID:7002918; IEA
- dacB (peptidoglycan DD-endopeptidase DacB): enables, IDA PMID:16411754; IDA PMID:319999
- dacC (D-alanyl-D-alanine carboxypeptidase DacC): enables, IDA PMID:6363404; IDA PMID:7002918; IEA
- dacD (D-alanyl-D-alanine carboxypeptidase DacD): enables, IDA PMID:22978571; IDA PMID:27329754; IDA PMID:8955390; IEA
- ftsI (peptidoglycan DD-transpeptidase FtsI): enables, IDA PMID:1103132; IEA; IBA
- mrcA (peptidoglycan glycosyltransferase/peptidoglycan DD-transpeptidase MrcA): enables, IDA PMID:330236; IDA PMID:345275; IEA
- mrdA (peptidoglycan DD-transpeptidase MrdA): enables, IDA PMID:1091862; IMP PMID:1103132; IMP PMID:37620344; IDA PMID:6243629; 2 more
- PBP1Balpha: enables, IDA PMID:10564478; IDA PMID:345275; IEA
- pbpC (peptidoglycan glycosyltransferase PbpC): enables, IDA PMID:1103132; IDA PMID:3090016; IEA
- yfeW (penicillin binding protein 4B): enables, IDA PMID:16402224
